Surgical Wound Dehiscence
Rattus norvegicus, Rat Genome Database disease ontology annotations

Pathologic process consisting of a partial or complete disruption of the layers of a surgical wound.

Identifier: DOID:9009046
Parent terms: is a Postoperative Complications
Evidence codes: IMP mutant phenotype

Genes annotated directly (1):
- Hmgcr (3-hydroxy-3-methylglutaryl-CoA reductase): IMP PMID:19578821
